pre-eclampsia
Homo sapiens, Rat Genome Database disease ontology annotations

A hypertension occurring during pregnancy characterized by large amounts of protein in the urine (proteinuria) and edema, usually by the last trimester of pregnancy.

Identifier: DOID:10591
Synonyms: edema proteinuria hypertension gestosis; EPH complex; EPH Gestosis; gestational hypertension; hypertension induced by pregnancy; PEE
Parent terms: is a Pregnancy-Induced Hypertension
Child terms with annotated genes: mild pre-eclampsia (1); severe pre-eclampsia (17); eclampsia (1); Preeclamptic Toxemia (5); Preeclampsia/Eclampsia 4 (1); Preeclampsia/Eclampsia 5 (1)
Evidence codes: EXP inferred from experiment; HEP high-throughput expression pattern; IAGP association of genotype and phenotype; IDA direct assay; IEP expression pattern; IMP mutant phenotype; ISO sequence orthology; ISS sequence or structural similarity

Genes annotated directly (157):
- ACE: EXP from CTD PMID:17114810 | onset, IAGP PMID:20044877
- ACVR2B: IEP PMID:27176145
- ADD1: IEP PMID:19731222
- AGT: EXP from CTD PMID:8513325; IAGP PMID:8513325; IMP PMID:20530295
- AKR1C3: IEP PMID:19681734 | treatment, ISO PMID:25876805
- ALB: severity, IEP PMID:21923989
- ALKBH5: EXP from CTD PMID:34995009
- ANXA5: EXP from CTD PMID:19837457
- ARHGAP45: EXP from CTD PMID:26095815
- ARID1A: disease progression, IEP PMID:32529396
- ATP2B1 (ATPase plasma membrane Ca2+ transporting 1): IEP PMID:36477942
- ATP2B2: IEP PMID:36477942
- ATP2B3: IEP PMID:36477942
- ATP2B4: IEP PMID:36477942
- BNIP3P1: EXP from CTD PMID:35187800
- C3 (complement C3): treatment, ISO PMID:23685261
- CALB1: IEP PMID:36477942
- CCL5: ISO PMID:19617880
- CCN3: IEP PMID:16675545
- CD274: treatment, ISO PMID:27277012
- CD40: IEP PMID:19221099
- CD40LG: IEP PMID:23241952 | treatment, ISO PMID:26310940
- CD46: susceptibility, IAGP PMID:21445332
- CEBPA: EXP from CTD PMID:34398343
- CHI3L1: IEP PMID:18054022
- CLU: IAGP PMID:15925890
- CMKLR1: EXP from CTD PMID:34398343
- CORIN: EXP from CTD
- CP: EXP from CTD PMID:18679377
- CREBBP: IEP PMID:33625689
- CST3: IEP PMID:18197549
- CUBN (cubilin): IEP PMID:32682061
- CYP11B2: IAGP PMID:15569322
- CYP24A1 (cytochrome P450 family 24 subfamily A member 1): IEP PMID:22871339; IEP PMID:36477942
- CYP27B1: IEP PMID:22871339; IEP PMID:36477942
- CYP2J2: IEP PMID:23155181; ISO PMID:23155181
- CYP2R1: IEP PMID:22871339; IEP PMID:32682061; IEP PMID:36477942
- DAB2IP: IEP PMID:25604087
- DDAH2: EXP from CTD PMID:22285683
- DNAH8: IEP PMID:36477942
- EBAG9: IEP PMID:17845206
- EBI3: ameliorates, ISO PMID:31203154
- EDN1: EXP from CTD PMID:25230003
- EDN2: IEP PMID:9015697
- EED: IAGP from ClinVar PMID:25741868
- EIF3D: EXP from CTD PMID:34520790
- ENG: ISO PMID:22763474; ISO PMID:23357179 | severity, IEP PMID:23460287 | treatment, ISO PMID:20351341; ISO PMID:22308016
- ENTPD1 (ectonucleoside triphosphate diphosphohydrolase 1): IEP PMID:17469012
- EPAS1: IEP PMID:11159352
- EPHX1: EXP from CTD PMID:11283205; IAGP PMID:11283205
- ERBB2: IEP PMID:9158311
- ESR2: IAGP PMID:15894829
- F2: severity, IAGP PMID:16246971
- F2R: IEP PMID:12161502
- F3: IEP PMID:19736615
- F5 (coagulation factor V): severity, IAGP PMID:16246971
- FABP4: IEP PMID:19573524
- FAS: susceptibility, IAGP PMID:15695771; IAGP PMID:30066360
- FASLG: susceptibility, IAGP PMID:30066360
- FLT1: EXP from CTD PMID:18679377; IDA PMID:15472115; IEP PMID:22262697
- GAMT: IEP PMID:31991880
- GATA2: onset, IEP PMID:30659233
- GATM: IEP PMID:31991880
- GC: IEP PMID:32682061
- GNAS: IAGP from ClinVar PMID:11600516
- GPX1: IEP PMID:18852388; IEP PMID:20303587; IEP PMID:28705740
- GPX3: IEP PMID:18852388; IEP PMID:20303587; IEP PMID:28705740
- GPX4: IEP PMID:18852388; IEP PMID:20303587
- GSN: disease progression, IEP PMID:24239294
- GSTP1: susceptibility, IAGP PMID:11826024
- H19 (H19 imprinted maternally expressed transcript): IEP PMID:29522949 | ameliorates, ISO PMID:31203154
- HIF1A: IEP PMID:22840297
- HLA-A: susceptibility, IAGP PMID:19727231; IAGP PMID:33126849
- HLA-DQB1: susceptibility, IAGP PMID:10960630
- HMOX1: EXP from CTD PMID:22197494
- HNF1A: susceptibility, IAGP PMID:31825269
- HP: IEP PMID:17220952 | severity, IAGP PMID:16879055
- HSD11B1: susceptibility, IAGP PMID:23659736
- ICAM1: treatment, ISO PMID:21830843
- IL1RN: IEP PMID:21126355
- IL6: ameliorates, ISO PMID:31203154
- INHBA: EXP from CTD PMID:17332518
- ISCU (iron-sulfur cluster assembly enzyme): IEP PMID:22840297
- ITGA4: ISO PMID:10694336
- ITGAM: IAGP PMID:33539617; IEP PMID:18437152; IEP PMID:32014817
- ITPR1: IEP PMID:36477942
- ITPR2: IEP PMID:36477942
- ITPR3: IEP PMID:36477942
- KCNN4: IEP PMID:23261940
- KISS1: IEP PMID:16952198
- LCN2: IEP PMID:23957217
- LEP (leptin): ISO PMID:16021089
- LEPR: ISO PMID:16021089
- MBD5: IAGP from ClinVar PMID:25741868
- MIR1233-1: severity, IEP PMID:25017274
- MIR126: HEP PMID:25017274; IEP PMID:30659233
- MIR144: IEP PMID:25017274
- MIR148A: ameliorates, ISO PMID:31203154
- MIR152: HEP PMID:25017274; ISO PMID:31114978
- MIR155: IEP PMID:28700503
- MIR15B: HEP PMID:25017274
- MIR193A (microRNA 193a): HEP PMID:25017274
- MIR204: HEP PMID:25017274
- MIR210: IEP PMID:22840297; IEP PMID:25017274; IEP PMID:28700503 | disease progression, IEP PMID:27746364 | severity, IEP PMID:21388517
- MIR216A: ameliorates, ISO PMID:31203154
- MIR25: HEP PMID:25017274
- MIR296: HEP PMID:25017274
- MIR32: HEP PMID:25017274
- MIR335: HEP PMID:25017274
- MIR423: IEP PMID:30587375
- MIR518B: HEP PMID:25017274
- MIR520A: IEP PMID:25017274
- MIR650: HEP PMID:25017274
- MIR668: HEP PMID:25017274
- MMP2: IEP PMID:17083831
- MMP9: IEP PMID:17083831; ISO PMID:23776237
- NOS3: treatment, ISO PMID:29250138
- NR1H3: IEP PMID:20655109 | exacerbates, IEP PMID:28352810
- NSD1: IAGP from ClinVar PMID:12464997
- OGG1: IEP PMID:36477942
- PDCD1: IEP PMID:27277012 | treatment, ISO PMID:27277012
- PDE5A: ISO PMID:18538317
- PEG10: IEP PMID:22137777; IEP PMID:25526181 | onset, IEP PMID:37464405
- PGF: IEP PMID:21756887; ISO PMID:20720407
- PLAUR: IEP PMID:21722073
- PML: IEP PMID:20228380
- PPARG: EXP from CTD PMID:34995009; IDA PMID:15562025
- PROC: IDA PMID:9065198
- PTPN2: disease progression, IEP PMID:27746364
- RARRES2: EXP from CTD PMID:34398343
- RBP4: IEP PMID:21299359 | disease progression, IEP PMID:21173508
- ROBO1: IEP PMID:22262697
- ROBO4: IEP PMID:22262697
- RYR1: IEP PMID:36477942
- RYR2: IEP PMID:36477942
- RYR3: IEP PMID:36477942
- S100G: IEP PMID:36477942
- SCNN1A: EXP from CTD PMID:16555725
- SERPINA1: IEP PMID:1852102
- SERPINE1: EXP from CTD PMID:18679377; IEP PMID:16952198
- SERPINF2 (serpin family F member 2): IEP PMID:1334334
- SLC12A2: IAGP from ClinVar PMID:25741868
- SLC2A1 (solute carrier family 2 member 1): IEP PMID:22840297
- SOS1: IAGP from ClinVar PMID:17143282
- STOX1: IAGP PMID:15806103; IMP PMID:23357179
- TBCK: IAGP from ClinVar PMID:25741868
- TFPI: IEP PMID:10078579
- TIMP1: IEP PMID:17083831
- TLR3: ISO PMID:19779466
- TLR4: IEP PMID:16157088
- TNF: IAGP PMID:15901845 | ameliorates, ISO PMID:31203154
- TNFRSF1B: IDA PMID:21505354
- TRPV5: IEP PMID:36477942
- TRPV6: IEP PMID:36477942
- UTS2: IEP PMID:15866083
- VDR: IEP PMID:22871339; IEP PMID:32682061; IEP PMID:36477942
- VEGFA: IAGP PMID:16517614; IEP PMID:22840297

Genes annotated directly: ISS from MouseDO (7):
CDKN1C, IDO1, APELA, COMT, ASB4, PTGS1, NOTCH2

Shown not to apply (2):
- CD46 : no association, IAGP PMID:25710174
- STOX1 : no association, IAGP PMID:17617193

Further genes annotated to more specific terms (13):
- HFE (homeostatic iron regulator)
- REN (renin)
- COL4A2 (collagen type IV alpha 2 chain)
- ERAP2 (endoplasmic reticulum aminopeptidase 2)
- EEF1A2 (eukaryotic translation elongation factor 1 alpha 2)
- ADAMTS13 (ADAM metallopeptidase with thrombospondin type 1 motif 13)
- AHSP (alpha hemoglobin stabilizing protein)
- APEX1 (apurinic/apyrimidinic endodeoxyribonuclease 1)
- LNPEP (leucyl and cystinyl aminopeptidase)
- PECAM1 (platelet and endothelial cell adhesion molecule 1)
- ERAP1 (endoplasmic reticulum aminopeptidase 1)
- ASXL3 (ASXL transcriptional regulator 3)
- ACVR1 (activin A receptor type 1)
